Organism: Homo sapiens
Source: Harmonizome
Statements describing functions of genes distilled from biomedical publications

## zucker
Genes: HIF1A, INPPL1

## hsd17b3
hydroxysteroid (17-beta) dehydrogenase 3. This isoform of 17 beta-hydroxysteroid dehydrogenase is expressed predominantly in the testis and catalyzes the conversion of androstenedione to testosterone. It preferentially uses NADP as cofactor. Deficiency can result in male pseudohermaphroditism with gynecomastia. [provided by RefSeq, Jul 2008] (NCBI Entrez Gene Database, 3293)
Genes: HSD17B2, HSD17B3, SRD5A2

## h9n2
Genes: FURIN, ST14, TMPRSS11D, TMPRSS2

## cep131
centrosomal protein 131kDa.  (NCBI Entrez Gene Database, 22994)
Genes: CEP131, SP1

## gcbdlbcl
Genes: BCL2, TNFRSF8

## lyophilized
Genes: CD36, ITGB2

## motional
Genes: ATP7B, DBT, MED25, PLN

## dapkinase
Genes: DAPK1, DAPK2, RARB, RASSF1, XRCC1

## snpsand
Genes: HGF, IL13RA1

## ndpks
Genes: DNM1, DNM2, NME1, NME2, NME4

## hlac12
Genes: HLA-B, HLA-C

## chemoattracts
Genes: AKT1, C1QC, CCL19, CXCL12

## apctruncated
Genes: CASR, WNT5A

## rs8190315
Genes: BID, CASP10, ERCC4, PGR, TNF

## cb12
Genes: CNR1, CNR2, GRM5

## lsr
lipolysis stimulated lipoprotein receptor.  (NCBI Entrez Gene Database, 51599)
Genes: ILDR1, LSR, MARVELD2

## hypobromous
Genes: HSPG2, MPO

## engulfs
Genes: IDE, INS

## foxp3target
Genes: FOXP3, TRIM28

## xrcc4like
Genes: NHEJ1, WRN

## myxofibrosarcoma
Genes: ALDH1A1, GNAS, SKP2

## chemosensitizing
Genes: ABCB1, FXN, MCL1, TP53

## tgfbeta2stimulated
Genes: NFKB1, TGFB2, TGFBR3

## crpexposure
Genes: CRP, VEGFA

## nmdareceptor
An ionotropic glutamate receptor activity that exhibits slow gating by glutamate, acts by opening a nonselective cation channel, and can be activated by L-aspartate. (Gene Ontology, GO_0004972)
Genes: DAO, DLGAP2

## resealed
Genes: ACTR2, ACTR3, MTSS1

## pyloriderived
Genes: F2RL1, FPR2, FPR3, VEGFA

## onsetrelated
Genes: HLA-DQB1, HLA-DRB1

## germinalcenter
Genes: AICDA, CXCL13, LMO2, PDCD1, YY1

## oepas
Genes: NR1H3, PPARGC1B, SREBF1


Collection: GeneRIF Biological Term Annotations
